Organism: Homo sapiens
Source: miEAA, miRPathDB Reactome mature

microRNAs (38):
- hsa-let-7f-2-3p
- hsa-miR-106a-5p
- hsa-miR-1178-3p
- hsa-miR-125a-5p
- hsa-miR-130a-3p
- hsa-miR-146a-5p
- hsa-miR-146b-5p
- hsa-miR-155-5p
- hsa-miR-15a-5p
- hsa-miR-185-5p
- hsa-miR-200b-3p
- hsa-miR-200c-3p
- hsa-miR-2054
- hsa-miR-21-5p
- hsa-miR-2114-5p
- hsa-miR-214-3p
- hsa-miR-301a-3p
- hsa-miR-301b-3p
- hsa-miR-3134
- hsa-miR-3152-3p
- hsa-miR-34a-5p
- hsa-miR-3666
- hsa-miR-429
- hsa-miR-4295
- hsa-miR-4509
- hsa-miR-451a
- hsa-miR-454-3p
- hsa-miR-493-3p
- hsa-miR-5696
- hsa-miR-579-3p
- hsa-miR-584-5p
- hsa-miR-6510-5p
- hsa-miR-653-5p
- hsa-miR-668-3p
- hsa-miR-6716-5p
- hsa-miR-6760-5p
- hsa-miR-892b
- hsa-miR-9-3p

microRNA set: Toll Like Receptor 4 (TLR4) Cascade
